Gene list: SIGLEC10
Species: Homo sapiens
Database: Harmonizome dataset Pathway Commons Protein-Protein Interactions
Description: sialic acid binding Ig-like lectin 10. SIGLECs are members of the immunoglobulin superfamily that are expressed on the cell surface. Most SIGLECs have 1 or more cytoplasmic immune receptor tyrosine-based inhibitory motifs, or ITIMs. SIGLECs are typically expressed on cells of the innate immune system, with the exception of the B-cell expressed SIGLEC6 (MIM 604405).[supplied by OMIM, Jul 2002] (NCBI Entrez Gene Database, 89790)
Link: http://www.ncbi.nlm.nih.gov/gene/89790
Set type: interacting protein
Association: protein-protein associations from low-throughput or high-throughput protein-protein interaction data
Measurement: association by data aggregation

Genes (6):
FLNA, JAK3, PTPN6, ITK, LCK, FYN
